# XTP diphosphatase activity

Organism: Schizosaccharomyces pombe
Source: Gene Ontology annotations
Aspect: molecular function
Evidence codes: IBA biological aspect of ancestor; IEA electronic annotation

Catalysis of the reaction: XTP + H2O = XMP + H+ + diphosphate.

Genes annotated directly (1):
- ham1 (nucleoside triphosphatase Ham1): enables, IBA; IEA

Identifier: GO:0036222
Synonyms: XTP pyrophosphohydrolase activity; XTPase activity
Parent terms: is a nucleoside triphosphate diphosphatase activity
